Organism: Homo sapiens
Source: TFLink, small- and large-scale evidence (part 5 of 5)

Targets, continued:
RUVBL1, CCNL2, IL1B, MT1H, SLC18A1, CD244, NXPH4, MRPL4, FAM234A, MAP1LC3B, PTMS, SHLD2, CHTF8, CHST12, BRF2, EIF5, ARID2, DNAH2, ZFP69B, C8orf58, SDF2L1, SCGB2B2, EIF4A2, CCM2, DUOX1,
PTPRK, DDX53, TMTC3, TRPM3, BOP1, ZRANB3, INTS13, NOS2, PIM1, TBC1D22A, ARL2, KLHDC10, SMAGP, CCDC47, MRGPRD, PHLDB2, BRIP1, RNF2, DPYSL4, TSPAN16, CNTNAP2, UQCRB, PRNP, ANGPT2, P4HA3,
WDR47, GZF1, COX7A1, NOPCHAP1, GREB1, CACNA1H, POLR2E, FIMP1, ERI2, SPATA31E1, MCTS1, LNPEP, REXO1, DENND2C, SYT14, RMND1, ZNF724, SLC7A13, INTS1, FAM227B, MAPK1, STC2, BBX, IFT20, ILRUN,
RBCK1, ZNF572, CDK12, GLMP, VAMP3, ISG20, PLD4, VASN, SLC26A1, TNFAIP8, CD99, TMEM245, B3GNT9, SPATA1, RIOX1, PLA2G6, IL18RAP, WDR37, CENATAC, ADCY6, ADGRD2, SHOX, XRCC4, RGL2, PCDH9,
ZNF219, CTDP1, SHKBP1, MIF, CSRP2, CCDC68, AKAP8L, EOMES, FSHB, TET1, TGM5, CEP135, TNFRSF25, CUL2, LDAH, GALNT3, EGFLAM, KCNJ11, FBXO16, PPM1H, COMMD7, NT5C, ZMYND8, VARS2, RPL36A,
ARL11, ELMO2, TGFBR1, CTCF, ZNRD2, ZNF286B, NOP56, ZNF891, GNAS, MLF2, ZFP1, NTNG2, PPM1K, CALR, UBR5, ATP6V1F, SLC17A5, FARP2, SNX14, ANAPC2, ZNF423, MRPL24, ZC3H6, NLRP1, TRAF7,
PEBP1, ZNF74, GRAMD1A, COL6A5, MAP4K5, MRPL13, CYP24A1, CEP162, PIK3CG, ZSCAN10, REV3L, BICD2, IGHMBP2, NEK7, KDM2A, DAAM2, ECHDC1, KL, PON2, USO1, LRRC24, COPS5, TRAF2, ALG8, DMAP1,
SIGLEC10, TTC22, CREB3, BCL6B, NEIL2, CCDC106, ANGEL1, RDX, NR1I2, PKMYT1, RTL5, EFNA2, DOHH, ADAM33, PPFIA2, RNF123, PLA2G15, MORN1, BCL2L11, KIF1C, DNAJC11, CDC42BPA, PNCK, TAFA1, HECTD1,
GPT, MTRNR2L1, CSNK1G2, MMP7, NDUFAF7, FANCB, TSPYL5, PLD6, CHST4, ABCA5, HDGFL3, SATB2, ETFB, ATP6V1E2, UBL4A, LMBRD2, EIF2B5, IMMT, LIM2, LVRN, RIPOR1, TSC22D3, IL31RA, ABHD3, ZNF48,
ZNF485, SHISA5, MTPN, AGGF1, GMFB, TNNT2, DEPDC1, NOX1, KDM4B, APOBEC3B, POLR1E, IFIT5, SYNJ2BP-COX16, RBM17, PDPR, RIMKLB, MARCHF1, PLAG1, GPR26, SARNP, LOC645967, TRMT1, ULBP3, CIDEB, MAP2K7,
ELK3, UAP1L1, FBXW4, COL15A1, NR1H4, CBX6, PSMB3, ALG9, TIGD5, AMPD2, CLK1, ARHGEF3, LAIR2, DPM2, FAM43B, AGTR1, ABCG2, DCAF4, MANEA, NYAP2, ATP6V1G1, MRPS34, FOXN3, TP53, CIMAP1D,
UBLCP1, SYP, LORICRIN, TYW3, SMARCAD1, ZCCHC17, ARF6, AP3B2, KCTD14, ATOX1, ADISSP, CPLANE1, FBXO5, FGF9, MT-CO3, ZBTB37, TSN, KLHL25, MGST2, TXK, BCL2, CCDC134, PAM, SLC22A16, NUDT4,
DNAI7, SLC9B1, SYNDIG1, VSIR, PHF20, ZNF766, SEC63, MYNN, RABIF, GPATCH8, TRIT1, GPRIN2, CNBD2, CCDC187, ACER3, PRR25, VILL, PATZ1, GSG1L, GCDH, MEGF8, RASGRP3, ALKBH3, DNAH17, PEX11A,
PPP6R3, FIBCD1, ZNF433, TRBV10-2, IRAG2, TYW2, RIPK3, ZCWPW2, ATP10A, PRKCZ, NFATC2, BCKDHB, SLC4A5, SLC24A1, SLC4A10, PPP1R3E, MANBAL, ITPKC, SLC6A13, RFTN1, WDR82, CHCHD2, PTGES3L, EDARADD, ZNF788P,
ZNF366, OAS3, PRR11, MAGT1, MYCBPAP, GALR2, COL5A3, HGSNAT, ZNF670-ZNF695, CACNG7, CORO2A, MMAA, AKR1E2, ZNF362, UHMK1, RPAP3, CYBA, IL17RA, GSTA4, SPIN1, ULK3, OR10Q1, PTPN23, ZNF609, CENPC,
TRIML2, PRAG1, STXBP5, PLIN5, VARS1, SMARCE1, RIPOR3, KARS1, TSPAN14, ARL6, PUM3, CLHC1, PTGIR, PAG1, SAMD11, UAP1, HNRNPDL, SLC2A11, AMBP, KCNQ5, PTPRR, FKBP9, ZNF474, MCMBP, ST14,
CD2, SDHAF3, SSBP2, SDK1, ARFIP2, GLIS1, FAM76B, GINS1, HGF, ERMAP, ENTREP1, CLDN10, B4GALNT3, OMG, CCDC93, NDUFA11, LARS1, CCDC77, MSX1, DRC11, NR1D1, ZNF429, SMIM10, GLRX, CREB3L3,
ZBED2, FREM2, CALB1, AVP, DERPC, ADAMTS18, TPM3, MSANTD4, NEIL1, OVCA2, DNAAF1, SAP130, CHRNB1, ZNF268, ZNF135, ZFYVE9, TRBV6-7, CC2D2B, HLCS, PMAIP1, CPLANE2, NDEL1, DCT, EID2, PFDN1,
ZNF559, RNF169, LRRC31, CLTB, ZNF696, NPPB, HTR3B, C19orf47, TCP1, RPS14, KRR1, ASAH1, PDIA4, ACO1, B3GALT5, SLC25A31, ALDH3A2, EN1, FBXL22, IGLV4-69, SPAAR, PPP2R2A, BUD31, HINT2, PAM16,
CSRP1, CTF1, MC1R, IGFLR1, LRRC71, TM7SF2, ZDHHC16, GXYLT1, DHFR, CHRDL2, UTS2, MCC, KPNA5, ACOX1, ATXN2L, HSBP1L1, ZFAND5, HPF1, KHSRP, STIM1, ZC3H7A, NT5DC1, MARCHF4, SLAMF6, TMED9,
SIKE1, ACRBP, LURAP1, POU5F1, RANBP2, RTN4, ASIC1, ZCCHC9, IRX2, TMEM184B, ZNF28, RGS5, PHF10, RDH11, RGN, EML5, BROX, GUK1, BRAT1, UBE2N, TMEM102, ADAM17, SPINK5, SLC25A39, PRF1,
PLEKHD1, MAP3K12, SEC14L2, INPPL1, EIF3K, NOAZFP, MTFR1, SLC22A8, ZFC3H1, SPATA6L, CENPK, GRPEL1, PHYHIP, STK38, CD248, KPNA3, PLA1A, CCDC185, IGSF21, GNL3L, FABP3, RGS14, TC2N, SLC38A10, GPR55,
TMEM256-PLSCR3, PALM3, GOLGA5, GSX2, KPNA6, MAP7D3, VEZT, PHLDA3, WSCD2, TRIB2, DIPK1C, P4HTM, MAMSTR, PGBD1, CNNM4, GPR35, PRPF19, ANKRD17, CHAF1A, LAX1, SEC62, ZNF790, ATG13, IFI44L, CENPF,
PPIH, GMFG, FOS, RPUSD4, RNF31, ACLY, BCL2L14, HOXD8, CFP, ZFP2, TMEM210, TRIM3, TUFM, FGF8, NAA30, RHBDD2, DUSP1, CAMK1D, MCF2L2, HHIPL1, PRPF38A, CNTN5, PHAX, ENPP2, TOMM6,
EIF3H, SETDB2, SAMD4A, EREG, ERAP2, PRPS2, RPL5, BLMH, SKP1, KIAA0040, PTPN14, TRDN, ATP6V0B, SRPRB, TTC8, SLC9A2, LRRC61, CTNNA1, PLD2, MPLKIP, CIT, IGKV2D-30, B4GALNT1, ALG1L2, TRBV2,
TMEM240, YJEFN3, UTP18, MANBA, MED21, TNFRSF13C, MINDY1, EXOC6, ABRACL, TRIM27, TMEM192, ZNF525, FAM3A, KCNN2, C8orf74, ZNF708, ATF7, JPT2, FKBP1C, VPS29, RACGAP1, CDKN2B, ATP9A, DHRS13, TRAF3IP2,
PTGR2, SENP8, IGKC, LSM7, RNF20, CYP1B1, GMPR2, RAN, SH3BP5L, PPIF, CRHR1, IFT122, PRKG2, ZNF771, SPOCD1, TRAIP, TGS1, PPIL2, RFK, SSU72L6, IGHV4-39, SNX3, MAN1C1, GPC6, SLC6A4,
FYTTD1, SMIM9, CFAP161, FAM151B, ESR2, DHX16, APOBEC2, RSAD2, IKBKG, UBAP2L, TRIM36, NSD3, CLVS1, CCSER2, FCRL4, XPOT, RBFOX3, GRIK5, PROSER3, ANKH, SH2D3C, HIC1, LYPD6B, MNDA, ATP6V0D2,
SUOX, SPRR2B, SHC3, PSEN2, ERRFI1, SH3RF2, MTREX, FOXJ1, POLR3K, HK3, PPP3CC, SBNO1, PPP1R14B, FYRD1, GLIPR1, STOML3, STX1B, MOB1A, LINC03042, TRIM44, PCMTD1, DNASE1L3, MAFA, CRTAC1, NUDT7,
ACE, NMRAL1, MALSU1, ATF7IP, PPP1R8, ATPAF1, SNAP47, ZNF32, VEZF1, EPYC, PTPRB, IGHJ5, ZNF438, SEL1L2, PDLIM3, PAX9, SMIM33, TSGA10IP, CIMIP2C, BAP18, KCNJ1, SMC3, MT1E, ARRDC3, TJP3,
ERI1, PREB, KIAA1755, PLA2G1B, CCND1, LRRC58, MLXIP, SAMD3, LARP6, IRX2-DT, PEX39, ZSCAN32, APBB1IP, ELP4, RICTOR, GFM2, IGHV4-34, CTNNBIP1, JAK2, ARMC6, LMNB1, LYSMD4, RNF13, TEX19, BORA,
PLA2G4C, NMNAT2, SNRNP48, ZNF321P, TMEM9B, NXPH1, ZNF639, IPO7, FANCM, EIF4E, CDK4, RPL32, MET, SWT1, PANX1, HOOK1, SYCP2L, BHLHA15, ZBTB24, PPT2, TPST2, GOLGA8R, ATP6V0D1, WDR49, GHITM,
SLC25A51, LGR5, C1orf87, FSAF1, TRPV5, NRCAM, NABP1, SIAH1, KSR1, SHISA9, PSMC3IP, NR4A2, ZNF701, SREK1, CNPPD1, WDR75, SCUBE1, PMM1, DDAH1, ACTL6B, CASTOR3P, LLGL2, CSGALNACT1, AQP10, FAM171A2,
KHDRBS1, STAC2, LRWD1, NRG4, TUBB4A, CES2, SPSB3, RASSF8, CHKB, RANBP17, DEK, CREBL2, MYO9B, ZNF138, L3MBTL3, CHST8, SLC27A4, KCNJ8, PRAM1, RPLP1, RCC1, C20orf96, NANP, SPATA2L, KCNN1,
PIGZ, MRPS18A, CEP104, MPP4, SCML4, FAM229A, PSIP1, FAM86C1P, KLHL35, SERTAD2, RIMS2, AK4, LYRM4, PCDHGC3, UCN3, PLCH1, CREB5, GRIN3B, ZNF106, PFKL, RPS4Y1, PTK7, PAXX, CHMP6, METTL16,
TCAF1, FAM219A, SSX2IP, PEX11G, NFAT5, SYNGR4, CCDC107, ACTL6A, HYOU1, KLK13, C2CD4D, LIN7C, ERCC6L, GNPTAB, GMCL1, TIAM1, TRDMT1, ATRAID, EIF5A2, KIF4A, UPP2, CPQ, ANKRD30BL, CSMD3, LENG1,
MOSPD3, SLC39A11, SMIM14, PIAS1, TBC1D5, ZNF497, ZNF407, ZNF248, FHOD3, PIGY, NUF2, ZSCAN23, CLSPN, CLEC5A, TAF7, ZNF549, ALS2, CCPG1, GKAP1, KASH5, TNFSF9, SYVN1, SIRPB1, COL1A1, RNASE10,
FREM3, TAF3, FAM193A, THBS1, SLC24A5, ACSL4, FBXO9, SYCP3, ZNF506, PARP16, STAG1, TMIGD1, TTLL6, REEP5, TOMM7, ODF4, OR1K1, POLR2F, HCFC1R1, AIF1L, SYDE1, SENP7, PFKM, BTBD9, HS3ST2,
MAMDC4, ZC3H13, RSPH14, PFDN2, SPATA7, SRRM5, MPDU1, CERK, UBTF, FAXDC2, CDK5, KRT79, NOLC1, MIB1, RNF125, MFSD11, ALOX15, GPR150, TMEM78, TECPR1, ZNF786, DSC2, GAPT, CYP20A1, GALC,
MKKS, IREB2, STK39, ZG16, TMEM208, ASPNAT, SETD6, TMEM91, TMEM184A, NT5C1A, MCEMP1, HNF4A, NDST3, GYPE, ZNF781, RRAGD, MALT1, RNF170, NRXN3, ADAM20, MAP1B, CD164, LINGO2, LIPT2, SLC6A9,
PADI1, CHP1, SPRED1, ESCO1, VPS50, AAK1, GNG5, MAGIX, ANKK1, SLC12A6, FZD1, RAB6B, CHD4, POPDC1, CCL5, FAN1, ARHGAP25, GRIA2, MAP3K7CL, TBC1D29P, POLR3H, UQCR10, LRRC46, TGIF2, FAM168A,
KRTAP5-8, CPNE1, LYN, SMC5, TBPL2, KCTD16, PELO, FOXN2, SCG3, CAD, TTC17, DCAKD, TUB, ATG9B, BMP8A, TNPO1, WDR74, WDR59, INO80, MAPK9, DIO1, ANO5, DENND11, SRCIN1, MIA,
DPY19L4, MOGAT1, MKNK1, P4HA1, ZACN, KCNQ4, CLPS, PLA2G2C, ABITRAM, CD40LG, UGT2B4, RNF135, SCYL2, TLCD3A, TBX4, SPECC1L, IGLV2-18, MFSD1, CYB5D2, PDCL2, HOXB1, RNF103, CCDC102A, KRT36, GPR17,
CLCF1, FBXO22, PNP, LMCD1, KIAA1958, ZBTB4, KRT78, SEPTIN9, PCK1, UCN, TCF7L1, ADCY10, ZNF770, HSD17B10, ZC3H7B, C20orf144, CLPSL2, TTC23L, ZNF487, APBA1, UGT2B7, METAP1D, FPGS, GJC1, TNPO2,
SLC25A15, KANK4, STRIP1, DMPK, AMPD3, HSPA13, UBE2E2, OSBPL8, RORB, MAP4K2, HAPSTR1, MMRN1, GMNN, TLNRD1, EML1, ATM, MYH15, MIER1, NRM, RAB3GAP1, NLGN1, GJC3, INPP5D, ZNF800, WIPF3,
PADI2, RPH3AL, RAD23A, PAXIP1, DNAJB5, CXCL12, TMEM225, CLOCK, AP1S3, FAM3D, RNF144A, COX18, TGFBR2, CIRSR, ERLIN1, DTYMK, CEP192, GJB4, SLC35D3, GMNC, EPB41L4B, KPTN, RAD51, CENPH, TESPA1,
DOCK4, IRAK1BP1, TMEM42, JKAMP, CHST7, KLHDC7A, RASGEF1C, TPRG1, RAB6C, CDC5L, FCHSD1, DVL2, DEAF1, MRGPRX2, DACT2, PSENEN, TLE2, TRBV28, FCRL6, GTPBP1, NLRC3, DAXX, MMS22L, RTKN2, CFAP210,
MRPL48, EAF1, IFITM10, ZC3H3, SPAG1, ACCS, CRTC1, CCDC148, SNRPD3, ZNG1B, EZH2, GINS2, FZD4, ESRP1, SUCLA2, ZNF217, POC1B, LDB1, WNT11, COMTD1, CXCR2, APLP2, CCDC6, EP400P1, ZNF341,
LYST, MAZ, POGK, LZTR1, FBXL12, MARCHF10, EPG5, CERS3, CNOT4, EFEMP2, ZMAT2, PRKX, LTBP4, PIK3R1, U2SURP, NUDT18, OR51S1, INTS5, PXK, SMIM26, ZNF852, DCUN1D1, TIGD2, COMMD5, PSMD8,
CD58, TPRKB, MX1, MGAT4B, SESN2, SMO, SLAMF1, NAT16, SLC35D4, PDGFRB, GPS1, PCYT2, COMMD10, VTI1A, KLHL26, SPINT1, KLHL12, IFIT1, COPS4, MAP3K1, ADRA1B, PPP2R5B, B2M, UBE2K, CD74,
COL11A1, RPL35, GJA4, NFKBIB, CXCL3, ENKD1, NUCB1, ZSCAN21, STK10, GPIHBP1, ZNF395, DDRGK1, MRPL38, PRIM2, NIT1, PAFAH1B3, ANKEF1, IGFBP3, LARS2, GBE1, TIMM17A, FRRS1L, SORBS2, SLC22A24, CCR9,
IHO1, ERCC5, MYOM1, C1orf52, FAM221B, NUP107, HEMK1, ZNF784, RBM41, COX11, FBP1, TRAJ24, GRAMD4, CCDC92, IGLJ4, RAB3IP, LRIT1, PARP9, HJURP, KLHL40, GABRA5, CNDP1, PELI2, HARS1, RECQL4,
COG6, SAR1A, GPT2, TPRN, UTP14C, QSER1, KIT, AMN1, ADHFE1, CEP128, FOSL1, TRAV13-2, SCLT1, NUP160, TESC, SFR1, NPB, DUT, IMP3, LRRC75B, EPS8L1, ADH1B, SVIL, MAT2A, DAAM1,
EFCAB5, SI, WNT10B, PLAC1, PRSS46P, NECAB1, GSC, CAGE1, TRGJP, COX7B2, CNTNAP4, EHBP1, TAPBP, XKR6, EMC3, SPRYD4, MTSS2, ABHD12B, KCNH7, KCTD20, LEPROT, PRR29, ITGAL, DDX47, TMPRSS4,
TMEM236, SPSB2, LAMA4, TLE4, CFAP58, SULT2B1, PLD1, SYNPO2, ZNF823, ACOT1, CILP2, SDCBP, ANKRD33B, SNX22, USP41P, ETHE1, WNT9B, PPP1CC, FANCA, DRGX, CHPT1, CXCL14, OR6C4, ATP5PF, NPM1,
POMGNT2, BTN2A1, TMEM259, AVEN, RNF44, SOX2, CYP26C1, NEDD9, MARCKS, WDPCP, CSF1R, IGLV1-51, CDK2AP1, DBX2, ZMYM1, NUCB2, SEMA3D, XRCC5, HLA-DRB5, FBLL1, NCF2, HMGN2, IDH2, SH3YL1, FKBP15,
ZSWIM8, RTEL1-TNFRSF6B, STPG2, RFC3, MYO15A, IARS2, TMEM37, GFUS, CENPBD1P, HS3ST1, PDP1, SEPSECS, AKR1C1, BRMS1L, BTBD18, SLMAP, PRR12, FAM107A, SPECC1, PHYHD1, UCP2, HAUS8, FOXI1, TRGJ1, JARID2,
SLC25A24, ZNF721, SPATA2, WNK3, HELZ, PSORS1C1, LY9, CMTM5, C17orf107, MYO5B, TRAV24, KCTD10, TMEM132C, DNAJC1, DPH7, DES, RBAK-RBAKDN, EIF2D, SLC14A1, SMAD7, LEPR, ZNF513, TM9SF4, OSTF1, DNAH11,
ASH2L, SLC17A6, DNAJB8, WIF1, NSUN7, NSUN2, APOO, FCRLA, XPNPEP3, SECTM1, CFAP299, HOOK2, ZNF589, AHSA2P, PDE7B, CD300LF, ZNF41, RPS6, NRAS, ZNF689, EPDR1, PCMT1, ERBB3, PRRG4, IFIT1B,
STBD1, CFH, LRP8, NFATC1, MEX3A, CSKMT, RWDD2A, BORCS7, OLFML3, PSMA1, HLX, KIF14, CACNA2D4, HOXC9, RCC2, CD9, PROX2, C15orf40, CIP2A, GPC4, CACNG3, SMU1, DCPS, PTP4A2, KDM5C,
C2CD3, PIEZO2, TRPM8, AZIN2, SARAF, MED4, PRKCD, DNAJB4, ABL1, PES1, IGFL3, GPD1L, TSNAX, SERHL2, SCRT1, UQCC6, VPS26C, SERP2, PLXNA1, CAPN2, WNT10A, NOL4, KANK2, TSPAN5, R3HDM4,
FAM9B, MYO1G, YIPF5, C6orf52, PCGF6, GRK4, ZEB1, OR51B4, CD300E, STRA8, CA12, IRF9, SF3B6, COPS7A, DNALI1, RBAK, PLXNB3, INTU, DUS2, CIBAR1, BCKDHA, PLXND1, ILF2, FAM220A, CCT8,
FBRSL1, NUP88, EPO, C1orf50, CCNI2, CREG2, SNX31, HIGD1C, KATNBL1, TMEM235, ATP2B1, TCTN2, PTTG2, DST, KCNK17, TBCE, OOSP3, CCNJL, NUGGC, NFIA, NPAS1, HMGCR, AGAP4, EME1, ELOA2,
TMC7, MMP11, SLC35E1, DENND5B, DERL1, RAD52, UBA52, IP6K2, MUC6, NR1H3, ADIPOQ, KCNK9, GPR42, DDX54, NLRP14, AFDN, CCL18, SERPINA10, ABCA7, FBXO32, SOX12, CCDC9B, SP1, MITD1, GPR18,
CCDC158, RASSF5, SLC6A20, TTC27, TRBJ2-5, TM4SF4, IFITM5, PTEN, LIFR, NAA35, SOST, CNOT12, TMEM132A, ARHGAP11B, MRS2, CAPZA2, SCOC, KLHL41, IKZF3, RNASE12, DEFA6, PLEKHG1, INPP5K, SLC6A15, HS2ST1,
ELOB, CDC25A, TTC21B, SLC11A1, MAN1A2, ELK1, TSC2, ZNF682, PIAS3, SLC25A5, SP9, COX5B, SIM2, CRYGD, CASTOR1, TMEM267, B4GALT4, MARCO, MRPS28, GINS4, WDR64, MUC1, CD96, CFAP276, TNRC6C,
RUSC2, NRIP3, DNM1L, AGFG2, SLC35F5, ZNF528, TRIAP1, CRBN, UBXN4, DNAJC8, FA2H, RCBTB1, SLC26A2, CD4, BMP2, BLNK, CFAP97D1, HS1BP3, BET1, LSM8, RECQL, PLA2G4F, TMEM183A, DEFB133, DYNLT5,
SPEF2, NR4A1, CARNS1, EDC3, SYT11, TULP3, GNPDA2, GANC, HOXA4, DUSP6, MAEA, SLC25A27, XPO7, OTUD4, CENPI, CACNA2D2, LEF1, BMAL2, SUPT3H, EFEMP1, CHAT, DNMT1, FSTL3, PPP2R3A, FAR1,
CD300A, DHH, NHLRC4, GIMAP1, RPL15, ATXN7L1, FBXO46, TMEM244, RNF217, CDAN1, KCNJ16, RAB13, KIF26B, SHQ1, DAZL, SCRT2, DPY19L3, SLC26A4, CDK5R2, UBR2, RASAL2, PLSCR4, CPSF4L, TAX1BP1, MXRA7,
DMXL2, ZNF71, COX4I2, MISFA, VNN3P, BBS9, DHX36, ARL16, DENND1B, FEM1C, RBM4B, APC2, SLC35B1, OR10J1, CHCHD3, TNFAIP2, DNAH5, ELOVL2, ZBTB48, SKA3, TINAGL1, MOSPD2, STOML1, UBIAD1, ATRIP,
RCOR2, OR56B4, SIDT1, PDE5A, ITPKA, TRIM68, EIF4EBP1, RBM28, SNTB1, USP35, TPRG1L, F12, AGPAT2, N4BP2L2, CNPY1, GPAT4, MMP8, ZMYND15, S100G, RAG1, PRP4K, AGPS, KLC3, IDNK, ZNF358,
SPRING, IGKV1-8, DCLRE1A, PHF20L1, PROCA1, KCTD2, OXR1, RRAGC, CHST10, SNORC, CXCR3, RPL11, IPO9, NAV3, KRT77, CTAGE1, PLAAT1, TGM3, KRABD2, PKDREJ, SPMAP2L, H2AZ2, NCAPD3, ACOT9, SREK1IP1,
VCL, GAMT, GLP1R, ZBTB8A, IMPA2, FAM120C, ASCL5, SLC44A2, SEPTIN3, TRBV7-3, CRIP2, MLLT10, RTF2, BDKRB2, EEFSEC, TMEM105, GGA3, SGK2, KRT18, FUT7, LLPH, ZNF177, ARHGAP30, ZNF24, ZBTB12,
ZNF35, ABAT, ZMYND10, FCF1, TIPE2, SALL1, CAMK2N1, RAB25, TVP23C, IGLV1-40, ZNF322, IL1R2, CDK15, SIAE, BMI1, ADAM23, OR8D1, ETV5, SP5, PCMTD2, UGT3A1, CTNNAL1, PLAC8, PRDM1, H2BC17,
ZIC4, CA7, ADGRA2, CDC6, TNFSF10, CRYBG3, CCND3, GABRA4, NWD2, ZNF695, CYP19A1, SEC22C, OR5B3, ATP7B, GPLD1, ATOH8, CASP2, PPDPF, SCGN, MINDY2, STAT5A, CBX4, GLCCI1, ARRB2, GFRA1,
ZNF624, H2AC20, MLST8, ZNF319, COL9A1, PDLIM1, ARAP3, PSMB10, COL10A1, OXTR, MIS18A, SNRPF, ERF, TTC19, WDR90, RIMS1, GABRG2, APOBEC4, NR3C2, ZNF326, RPL24, TIGAR, TEX14, XIRP1, TRAV3,
SSBP3, SLC35E4, SLC7A5, OR4N5, THY1, ZNF347, OBSCN, CDK6, EVI5, GML, CHST3, ZIC1, DORIP1, MAP4, GNB1L, ORC1, TBC1D14, NHLH1, ZNF573, DMKN, BNC1, VPREB3, SLIT3, PPP2R2C, MFHAS1,
ZDHHC21, NCEH1, KCNA1, ECI2, GCK, COQ10A, PIP4P2, TPD52L2, PITRM1, FAM222A, ZNF223, PDCD6IP, SUSD5, SPEM2, LARGE2, SH3BGRL, ZNF567, CD200, GRN, AP2M1, TOMM40, ITGB5, C1orf54, SULT1E1, C22orf15,
DKK2, PCNP, MKX, ZBTB17, CLCN2, PROSER2, GAD2, ASDURF, TTC3, FBXW11, RND1, GABARAP, MTNAP1, ACBD4, METTL2B, GPR108, PDE3B, EGR3, PSD, RPS6KB2, PFDN4, ID4, DGUOK, ANKRD40, EEIG1,
POU2AF3, IRF8, ROBO1, ARFRP1, RAD54L2, FAIM, PEX16, PSMG1, ANKRD13B, CCDC43, RNF115, VSNL1, ZNF580, YWHAQ, RASL12, SUSD4, TMEM87A, FUNDC2, NRF1, C1orf141, SH2D1B, NFASC, ZNF665, KLC2, CRACD,
PRRT4, GINM1, ASZ1, SFI1, BID, LCAT, SRPK3, SPNS3, SUMO1, BAG4, TTF2, MTFR1L, SLC25A21, MRPL2, DACT1, MAPK6, ADAT1, TET3, ALG6, CDH24, KRABD1, FADS1, DHX15, DGKG, DOCK3,
NIN, PIGW, POLR3D, RCCD1, MRPL15, CNGA3, PGA5, ERG, DNER, PCNX1, PRR19, TCEANC2, ZNF486, GAL3ST2, DZANK1, PUS7L, SDR39U1, TBX3, ZBTB46, ZNF215, CCDC42, BLTP2, TAP2, SLC23A1, STK38L,
CDR2L, NSMCE4A, ICMT, ATPSCKMT, PKIB, LRRC28, PRICKLE2, PTPDC1, ZNF565, NCAM1, COA6, GFRAL, ALDH1L1, COL6A3, MAN2A1, SRSF4, YBEY, PLEKHG4B, ARL9, ATP2A1, RAB35, NHEJ1, FBXL20, CLXN, CENPN,
CCL15, EIF2B1, RTN4RL1, DNAJA4, ROCK2, EXOSC3, BACH2, NAXD, YDJC, TAF11, NIF3L1, ZNF284, SIX4, NTRK3, RPL13A, ZNF558, C18orf32, PDE7A, NUDT16, APOM, TXNL1, FAM76A, BPIFA2, CNN2, LARP1B,
CPNE5, RAMP1, DNAH10, FPR3, CCM2L, MUC4, HNMT, ZNF185, COG5, PNMA8A, A4GALT, CD1C, SLC66A3, RRS1, PRR5, NDUFB2, TTC31, TSPO2, ZNF614, RPS5, SEC24B, RAB32, PAPSS1, ARPP21, TMEM120B,
RTN2, CAND1, IDUA, IPO13, GALNT10, FAM149B1, ABHD16B, MLPH, UPF3B, ACOT2, MCMDC2, CHSY1, ELOA, ATXN7, ZNF396, STRADB, CABP1, PAX2, KCNJ3, OR10S1, ICA1, HADHB, MAK16, SLC16A1, GPR68,
DTX3L, RPS2, CNIH1, CDHR2, CLEC4A, CMTM3, PROS1, MYL12B, STIMATE-MUSTN1, SSR1, HOXA1, INPP5F, TNFSF18, INSYN2B, SDHA, PRKAR1B, NDUFAF5, GCH1, SNCAIP, SEC61A1, FAIM2, USP25, DERL2, ANKRD55, CD40,
TRAPPC2, GGCT, CEACAM20, NPTX2, DDX55, IER3IP1, HPRT1, OMP, IFT25, OTOP2, HOGA1, C17orf67, COX6B1, SUMF2, PACRG, TP53I11, LYNX1, MTMR1, TM4SF20, TRIM5, ZNF699, ERCC3, MCOLN1, PIN4, WNT5B,
TGDS, KLKB1, PGF, MAPK1IP1L, KCNS2, EIF6, DAPK1, SESN3, CDKL1, CD276, SAMD8, ACACA, FFAR4, USF1, PDIK1L, TCP11L1, APMAP, SOX13, ALDH18A1, IKBKE, APOLD1, RITA1, GRPEL2, IL17F, TMEM18,
WDR83, SNX6, AFTPH, MAST2, TMEM86B, AP3M2, ZNF678, CEBPD, IRF2, PRMT6, DYNC1I2, CD48, DCLK2, TSGA13, SLC37A2, TCL1B, OCA2, ZNF92, KANSL1, IKZF1, NOTCH4, EDRF1, KLRC4-KLRK1, IL12RB1, EIF2AK3,
CUX1, TSHZ3, RBM15B, VSTM2L, PHETA2, ARL8A, TPP1, TRPS1, PLCB2, RRM1, SMIM20, FXR1, LAMB4, PPP1CA, ALMS1, APBB1, ITGA4, BEX4, NR4A3, RBM7, AMN, PELI3, TGFB1, HERC5, RIC8B,
RNF25, ATP6V1C2, PINK1, BCL2L15, DDX11, GUCD1, TMEM65, DNAJB14, CCT4, ZNF398, TJP2, AMPH, RND2, DEFB134, TERT, ZP3, CITED2, CDH15, SH2D1A, LRATD1, NDUFA6, RBP4, LBH, GALK2, SPOPL,
GPR157, PTPRD, CASP9, AURKB, ZNF502, FUCA2, CATSPERT, C1QTNF3, NUCKS1, CPT1A, ZSWIM1, RASGRP2, DHRS2, TSNAX-DISC1, INAFM2, WDR3, ZNF256, BATF, SYNJ2, DIDO1, CILP, IRF3, ADAMTS2, GRM8, BTNL8,
DUS1L, PEX10, ACTMAP, ZNF843, SEMA4D, TEX2, ANKRD66, VPS45, DNASE2, DARS1, TCF12, MRPL9, PLEKHA3, HTRA3, TTK, C5orf22, NHSL3, UTP15, MBL2, PRKAA2, ZNF324B, PMEPA1, SLC24A2, EMID1, RHBDL3,
SOS1, GARIN1B, PSMG4, C3orf38, C19orf85, TDRD5, PAQR4, PGM1, TTI1, CCT2, EPHX2, USP27X, KIZ, ZBTB40, OSGIN2, ZNRF1, LRCH4, METTL25, FEN1, RMDN1, NRBP2, HIVEP2, STX7, JAM3, CHSY3,
TTLL11, OR14A2, FIG4, TBC1D24, NEK2, CYLD, CIMAP1B, CYTH4, AMBRA1, ADIRF, ELAVL2, OCEL1, CXXC1, IRF2BP2, TYRO3, C5AR1, CCDC179, TMEM214, MTERF4, ISLR2, CEP131, CA4, SAMD9L, MACIR, SLC4A9,
RHOF, HLA-DMB, TJAP1, BPNT2, GPR37, LRIG1, ZNF331, DIPK2B, PCDH15, DEMA1, RNF138, CEP120, ATP9B, RHCG, LCN12, HTRA2, BCL2L1, ZNF546, EMC2, ZDHHC19, CASD1, KRTAP10-3, YJU2, PGM2, ZNF587B,
CFDP1, RALB, BOLA3, EXOC3L4, SPART, NOXO1, PNN, TAF1A, CCL25, SPO11, PROK1, BRCA2, YTHDC2, GRK3, FHAD1, RNF214, WDR73, HAPLN2, C1QTNF7, TRIM40, ARHGEF1, S100A13, ELFN2, EGFR, CCDC91,
DSCAML1, GCSAML, CTC1, SS18L2, ATF2, DHRS3, IRX4, CSTF1, PPM1M, FAAP20, XPNPEP1, C1D, USP18, MYOZ3, NCDN, DOC2A, TTC23, MTHFSD, GOLGA1, PIR, DMRT1, SPEM3, CGRRF1, REG1A, PTGS2,
UBALD1, SEMA6D, IVD, SDC3, KCNT2, PRELID1, ZNF250, CADM3, PACS2, HES6, JRKL, ATP1B2, DGKA, NCOR2, TRMT9B, CISD3, PFKFB1, SYNE4, RNF139, SH3GL2, SUV39H2, VRK2, NT5DC3, FBF1, ABLIM2,
SLC8A1, TBC1D8, USP7, SH3BGRL2, USHBP1, CTNNB1, MYRIP, RAB38, FAM24B, IL34, TRAPPC3, MAPK8IP1, SLPI, RFT1, CHCHD7, NCOA2, PAFAH1B1, CIDEA, ZNF2, GEMIN4, RPS25, C19orf73, NAA16, LPO, MAPKAP1,
PER3, TFPI, PRPF40B, NUP210L, RC3H2, NXT1, XYLT2, MT-CYB, PIN1, SKI, SPATA12, YBX1, GTF3A, TINAG, ZNF773, CHADL, ATP6V1C1, TMEM216, NXT2, BAIAP2L2, GADD45G, TATDN1, FAM149A, ELOVL1, CLN3,
COQ7, NAPB, SRSF2, SPATA31H1, TAB1, C2CD4B, PLCG1, UNC119B, TMEM128, EHBP1L1, NR5A2, PPRC1, SENP5, TNFSF11, HADHA, TPM2, CEP19, MRPL28, TUBA1C, LRCH1, G6PC1, MYL11, MRPL47, NCCRP1, TMEM248,
APIP, RNF133, TEX264, IGLV11-55, CLMB, FCHO1, DRC4, AGPAT5, EOGT, MLH1, MAOA, GTF2I, PRSS3, C5orf24, MMP17, PFN1, TRADD, HMGCS2, TMEM45B, NIPSNAP3A, DDB2, INVS, CUL4A, RDH5, KCND3,
GRAMD1B, CD300C, TRBV7-2, C11orf98, RABL2B, DYNLRB1, TMUB1, MGAT1, CCDC28B, FAM120A, ARHGEF19, SLC9B2, WFIKKN2, EGFL8, UVRAG, ABCF1, PHF14, DOP1A, OR4K15, CIMAP1C, AMIGO1, ACTG1, SNAPC2, DEFB127, WDR13,
ENSA, IL10, TAC4, MX2, SVOP, PDZD2, PENK, BBS2, AMIGO3, TMEM275, OSGEPL1, CDC42SE2, MMP16, TMEM222, OR1J1, FEZ2, ALPK2, PLEKHS1, NUFIP2, PLPP5, MYBPHL, NKIRAS2, PI4K2A, ZNF563, TM2D1,
EEIG2, PCF11, LOXHD1, ALDH5A1, SLC35F3, ACAT1, CFAP184, STK11IP, C1orf35, PPBP, CTU2, CGB2, FGF17, ITLN1, DUXB, KCNK5, CIB2, EFCAB8, DCBLD1, NCF4, IFT27, GPCPD1, MRPS35, MCEE, C2orf92,
CSPG4, MRPS23, LRATD2, IFI16, IKBIP, GGN, SGK3, METTL8, MLLT11, FOXH1, KRTAP10-5, RHOBTB1, ESM1, CYRIB, TBX5, NIBAN3, RPL3L, MYL10, LMTK1, BTN2A2, TEC, FZD5, VAMP4, SPTLC2, NTSR2,
ATP5MF, MRPS12, IGF2R, HAUS5, FAM86B2, ATP11B, RRAS2, SRP19, FASTKD5, MSX2, TGM6, ZNF470, HNRNPA1, CAB39, YAP1, ARHGAP1, PPP1R10, THOC6, AMER1, RPS28, ARSA, ZNF677, PHF23, DDX6, PWP1,
NDUFAF6, RAB3IL1, ASTN1, NPLOC4, SLC25A6, DSC3, CLU, C1QTNF9B, GUCA1A, BCO1, RNF208, LPAR6, FAM171B, NCSTN, AGBL5, MYL4, MARCKSL1, RSPH1, FERMT1, ERCC8, CNPY4, LATS1, CFAP263, MMP12, TIFAB,
CACNA1F, SETD4, CETP, FAM131B, ZNF581, GAREM2, HOMER2, WDR17, DPYSL5, UPF3A, SPMAP2, TFPT, C1QL2, DHODH, MDS2, PGGT1B, KLHDC4, ZNF732, NEURL2, DDX25, REEP3, TOX4, PDGFA, GOLGA4, MPV17,
MOK, DIPK1A, RXRB, SLC12A5, KLK7, SLURP2, SHCBP1L, MTRFR, CSTA, RHBDL1, RNASE1, NCK1, IL18, YES1, NCKAP1L, VEPH1, P2RX6, ANGPTL8, ZC3H11A, OR2AE1, NUBPL, VDAC1, SAMD5, CACNA2D1, SLC5A11,
LAMB2, TRAT1, ARL14EPL, BOD1L1, INF2, FAM131C, SIGLECL1, HNRNPA3, FER1L6, SRGAP2B, PSMD13, P4HB, F3, PAQR9, SAA2, CCDC38, METTL13, KPNA2, CELA3B, KIF21A, CD47, LAT2, LYPLA1, CIMAP3, SEM1,
MECOM, MRO, MBTPS2, MB, ZNF875, C11orf21, ATF4, GBP4, IER5L, ASXL2, TUBA4A, TMEM237, SEMA6B, CPT1C, PLA2G12A, CEACAM19, USP1, ATOSA, NAF1, NCOA5, CHCHD4, CMIP, CKLF, GNPDA1, ZNF181,
CAPZA3, ZBTB35, SIT1, C11orf96, SLC35C1, FRMPD1, SF3B1, ATP5PO, ADAR, SLC5A3, HGH1, KCNK10, MAFF, POMC, CA1, EMC10, FOXN1, MAML2, WDR5, DZIP1, COG1, SYNM, ANKRD13C-DT, RBSN, LRRC41,
PLEK2, KLHL27, SAC3D1, CSTF3, TMF1, WDR19, CYP2J2, ZNF254, ACADL, ST3GAL1, PLSCR1, TAF2, RFC5, ARRDC2, SKA2, ALG12, SNURF, RRP9, PSMD3, PABIR3, PREX2, TMPRSS3, SLC17A1, SPEG, LRRC37A3,
LUZP2, VASH1, AGO1, CCDC97, IGSF10, EMP2, ARAF, CGAS, DDX3Y, LYZL6, TNFRSF21, STON2, NUB1, MOB4, ZNF468, TANC2, ROBO2, HACD2, SPDYC, SLC9A9, ACADS, GPA33, UBE4A, TARDBP, VAC14,
PLTP, BNIP2, MRPL3, NDUFC2, ACE2, RNF4, INO80E, GPR21, TBC1D30, DNPEP, CRIM1, C5AR2, CBX7, ALOX5, SHARPIN, LRRC37A, NPVF, MTMR11, ATP6V1D, DCHS2, TRGV1, WDR38, BSCL2, MLX, ANKRD26,
TULP2, PHF1, LUZP4, KRTAP12-1, HAS1, MYO1D, ZNF660, NLRP3, EID3, GET1, AQR, SLC17A9, PPP1R3C, CCDC33, EFL1, TCERG1, PCDHB9, ULBP2, PDCD2L, HOXA11, MIER3, XRRA1, GEN1, FAM199X, CYSRT1,
SHISA2, AMHR2, CLEC4E, ZNF831, RIBC1, TRMT11, CHD6, SLC35B4, WNT9A, SCN4A, RBM6, RNF175, CDH2, RPSA, TMEM145, KATNAL1, SMIM10L1, MAP4K1, MRPL14, COMMD6, TAF4, SETD1B, YTHDF3, PPIG, NUDCD2,
SHTN1, CLIC4, MRPS6, MRRF, CDC25B, CTDSPL2, MRPL49, TOP3B, CCDC126, NOX4, HEXB, UBE2Q1, PRKCSH, NGLY1, PRKCB, KTI12, MLNR, GDE1, EPCIP, ADGRE2, MRFAP1, KPNB1, ZAR1L, PIGBOS1, CDKL4,
RWDD1, LMOD3, CAP1, FYN, ALDH3B2, DQX1, NDUFB10, KLHL21, DDX27, KRTAP16-1, NEK4, EFNB2, SLC43A1, KCTD3, PTGFR, RSPO3, FIRRM, GPRASP3, PBX3, DACT3, MDM4, BCS1L, SERPINH1, SENP6, CARTPT,
DGKB, HAVCR2, RMDN2, CD226, THAP7, CYB561D2, CYP27C1, ASB10, FZD2, EP400, PRDX2, ALKBH7, ADCY3, BCAR1, UBE2B, GATA3, KCNH4, SRMS, LINC02694, HDLBP, CTU1, HPN, OXGR1, ABCB6, MYLK4,
NPPA, SPMIP10, NKAPD1, NTRK1, R3HCC1L, CORO6, RBM47, CAPN1, SSR4, ACTR1A, CENPL, LRRC4C, LMTK3, TTC34, APOBEC3G, ACTR1B, SYN1, NCALD, CBLB, ANP32B, HMGN1, FAM167A, HPGDS, ZC3HAV1L, BLCAP,
TFAP2C, CHMP4B, WDR72, DLD, ZBP1, URGCP, SPPL2B, C1orf74, MBD3, SPOCK2, EHD2, CLDND2, MSRA, SRSF5, RSPO2, ACSL6, ADAMTS14, FCRL3, MBTD1, ZNF616, IQSEC2, SLX4IP, MON1B, OPN5, SLC13A3,
EGR2, ERFE, CARM1, ATXN7L3, SOCS6, LRRC2, ZNF597, MCAM, RELN, NOP2, VPS16, SNX9, RDM1, TTC39C, ADAMTS16, SUPT16H, AHCY, NDUFA12, GOT1, ADAM28, ASB8, ACTN1, INCA1, EEF1B2, ZNF18,
RNF32, PHC1, SNX27, DDX24, FREM1, DNAJC12, RAPGEFL1, ZNF814, CAPN13, GMEB1, SORD, FANK1, PNO1, PMS1, SNX4, CADM2, NKD1, SAA2-SAA4, FOXRED2, MTA1, DDX18, MRPS15, UNKL, ADGRL3, SMC4,
TMPRSS12, BTBD1, TEFM, MINDY3, ZNF318, PDAP1, FOXF1, SAP30L, PTGES2, NECAP1, LYPD1, MAU2, PIWIL2, CRLF2, MIMS1, CA11, FBP2, INCENP, KRT3, XIRP2, RANBP3, PLEKHA6, AAAS, SLC43A3, CYBC1,
HBG2, VWA8, HAPLN3, CRISPLD1, NRG2, CREBBP, DNAJC17, PLRG1, TENT5B, DYNC2H1, OTUB1, PLEKHN1, SOD3, RBMX2, ZNF620, NEURL1, ANKAR, RBM26, PRRT2

Transcription factor: TAL1 (TAL bHLH transcription factor 1, erythroid differentiation factor)
